autosomal recessive intellectual developmental disorder 13
Drosophila melanogaster, Alliance of Genome Resources disease annotations

An autosomal recessive intellectual developmental disorder that has material basis in homozygous mutation in the TRAPPC9 gene on chromosome 8q24.

Identifier: DOID:0081098
Synonyms: intellectual disability, autosomal recessive 13; INTELLECTUAL DISABILITY-OBESITY-BRAIN MALFORMATIONS-FACIAL DYSMORPHISM SYNDROME; mental retardation, autosomal recessive 13; MRT13; TRAPPC9-RELATED CONDITION; TRAPPC9-RELATED DISORDERS
Parent terms: is a autosomal recessive intellectual developmental disorder
Evidence codes: IEA electronic annotation

Associated genes (1):
- brun (brunelleschi): implicated via orthology, IEA based on TRAPPC9 (Hsa)
